Organism: Mus musculus
Source: CellMarker 2.0
Tissue: Hippocampus
Condition: normal

Marker genes (3):
- Crip2 (cysteine rich protein 2): experiment (PMID 31209021)
- Dbi (diazepam binding inhibitor): experiment (PMID 31209021)
- Mt3 (metallothionein 3): experiment (PMID 31209021)

Cell type: Pan-neural stem cell, Hippocampus
Cell Ontology: CL:0000047
Papers: α2-Chimaerin is essential for neural stem cell homeostasis in mouse adult neurogenesis. Proceedings of the National Academy of Sciences of the United States of America 2019 (PMID 31209021)
